# Krabbe disease

Organism: Xenopus tropicalis
Source: Alliance of Genome Resources disease annotations
Evidence codes: IEA electronic annotation

An autosomal recessive metabolic disorder caused by a deficiency of GALACTOSYLCERAMIDASE leading to intralysosomal accumulation of galactolipids such as GALACTOSYLCERAMIDES and PSYCHOSINE. It is characterized by demyelination associated with large multinucleated globoid cells, predominantly involving the white matter of the central nervous system. The loss of MYELIN disrupts normal conduction of nerve impulses.

Associated genes (2):
- galc (galactosylceramidase): implicated via orthology, IEA based on GALC (Hsa), Galc (Mmu), galcb (Dre)
- psap (prosaposin (variant Gaucher disease and variant metachromatic leukodystrophy)): implicated via orthology, IEA based on PSAP (Hsa), Psap (Mmu)

Identifier: DOID:10587
Synonyms: beta galactocerebrosidase deficiency; classic globoid cell leukodystrophy; Diffuse Globoid Body Sclerosis; Early Onset Globoid Cell Leukodystrophy; galactocerebrosidase deficiencies; Galactocerebrosidase Deficiency
Parent terms: is a sphingolipidosis; is a Hereditary Central Nervous System Demyelinating Diseases
